Organism: Homo sapiens
Source: miEAA, miRPathDB GO Biological process mature

microRNAs (8):
- hsa-miR-101-3p
- hsa-miR-140-5p
- hsa-miR-144-3p
- hsa-miR-548ac
- hsa-miR-548bb-3p
- hsa-miR-548d-3p
- hsa-miR-548h-3p
- hsa-miR-548z

microRNA set: male sex determination
